Organism: Mus musculus
Source: Alliance of Genome Resources curated wild-type expression
Aspect: anatomical structure

Genes expressed here (13):
- Robo2 (roundabout guidance receptor 2): (TS21, immunohistochemistry) PMID:32562756
- Foxa1 (forkhead box A1): (TS22, RT-PCR) PMID:16945627; (TS20, RT-PCR) PMID:16945627
- Ret (ret proto-oncogene): (TS19, knock-in reporter) PMID:31300484; (TS19, RNA in situ) PMID:26572137; 4 more
- Hoxc8 (homeobox C8): (TS19, RNA in situ) PMID:15674821
- Sulf1 (sulfatase 1): (TS22, RT-PCR) PMID:16945627; (TS20, RT-PCR) PMID:16945627
- Krt8 (keratin 8): (TS20, immunohistochemistry) PMID:31300484
- Lum (lumican): (TS20, RT-PCR) PMID:16945627; (TS22, RT-PCR) PMID:16945627
- Cdh1 (cadherin 1): (TS20, immunohistochemistry) PMID:25968320; (TS22, immunohistochemistry) PMID:32562756; 1 more
- Ca3 (carbonic anhydrase 3): (TS20, RT-PCR) PMID:16945627; (TS22, RT-PCR) PMID:16945627
- Pax2 (paired box 2): (TS19, immunohistochemistry) PMID:24142560; (TS19, immunohistochemistry) PMID:17435047; 2 more
- Dlg1 (discs large MAGUK scaffold protein 1): (TS19, immunohistochemistry) PMID:17435047
- Ogn (osteoglycin): (TS22, RT-PCR) PMID:16945627; (TS20, RT-PCR) PMID:16945627
- Casp3 (caspase 3): (TS21, immunohistochemistry) PMID:32562756; (TS19, immunohistochemistry) PMID:20303521

Structure: common nephric duct
The common nephric duct (cnd) (syn: common mesonephric duct, common Wolffian duct) (TS:19-TS:22) is the caudal portion of the paired epithelial nephric ducts, between the ureteric bud stalk/ureter attachment site (anterior/cranial end) and the site of insertion into the urogenital sinus at the urogenital sinus ridge (posterior/caudal end). Regresses after TS:21 due to remodelling and apoptosis and at TS:22 only a few cells are visible. Marked by Cdh1, Hoxb7 and Ret.
Identifier: EMAPA:36101
Parent terms: part of nephric duct; part of urinary system
